Organism: Homo sapiens
Source: DSigDB
Evidence: kinase inhibitor profiling, Kinome Scan panel

Targets (18):
- CSF1R (colony stimulating factor 1 receptor): Kd 10.0 nM
- DDR1 (discoidin domain receptor tyrosine kinase 1): Kd 81.0 nM
- FLT1 (fms related receptor tyrosine kinase 1): Kd 41.0 nM
- FLT3 (fms related receptor tyrosine kinase 3): Kd 8.8 nM; Kd 7.1 nM; Kd 5.1 nM; Kd 4.1 nM
- FLT4 (fms related receptor tyrosine kinase 4): Kd 41.0 nM
- HIPK4 (homeodomain interacting protein kinase 4): Kd 320.0 nM
- KDR (kinase insert domain receptor): Kd 87.0 nM
- KIT (KIT proto-oncogene, receptor tyrosine kinase): Kd 150.0 nM; Kd 6.3 nM; Kd 3.6 nM; Kd 5.0 nM
- MAP4K5 (mitogen-activated protein kinase kinase kinase kinase 5): Kd 440.0 nM
- MAPK15 (mitogen-activated protein kinase 15): Kd 270.0 nM
- MUSK (muscle associated receptor tyrosine kinase): Kd 1000.0 nM
- MYLK (myosin light chain kinase): Kd 410.0 nM
- NTRK2 (neurotrophic receptor tyrosine kinase 2): Kd 620.0 nM
- NTRK3 (neurotrophic receptor tyrosine kinase 3): Kd 550.0 nM
- PDGFRA (platelet derived growth factor receptor alpha): Kd 11.0 nM
- PDGFRB (platelet derived growth factor receptor beta): Kd 7.7 nM
- RET (ret proto-oncogene): Kd 8.0 nM; Kd 9.1 nM; Kd 13.0 nM; Kd 3.0 nM
- RIPK1 (receptor interacting serine/threonine kinase 1): Kd 890.0 nM

Compound: AC220
